microRNA set: negative regulation of peptidyl-serine phosphorylation (GO:0033137)
Species: Homo sapiens
Database: miEAA, GO Annotations indirect mature

microRNAs (578):
hsa-miR-4742-3p, hsa-miR-6753-5p, hsa-miR-370-5p, hsa-miR-4277, hsa-miR-1306-5p, hsa-miR-107, hsa-miR-4731-5p, hsa-miR-548ar-3p, hsa-miR-6080, hsa-miR-548av-3p, hsa-miR-6756-5p, hsa-miR-6499-3p, hsa-miR-106b-5p, hsa-miR-9-3p, hsa-miR-199b-3p, hsa-miR-200a-3p, hsa-miR-548as-3p, hsa-miR-19a-3p, hsa-miR-103a-3p, hsa-miR-3165, hsa-miR-26b-5p, hsa-miR-7847-3p, hsa-miR-141-3p, hsa-miR-6763-5p, hsa-miR-4524b-5p,
hsa-miR-516a-3p, hsa-miR-6807-5p, hsa-miR-8068, hsa-miR-150-5p, hsa-miR-3120-5p, hsa-miR-4266, hsa-miR-526b-5p, hsa-miR-1343-3p, hsa-miR-6783-3p, hsa-miR-32-5p, hsa-miR-297, hsa-miR-3144-3p, hsa-miR-4727-5p, hsa-miR-548bb-3p, hsa-miR-6797-5p, hsa-miR-3652, hsa-miR-4704-3p, hsa-miR-663b, hsa-miR-6804-3p, hsa-miR-30c-5p, hsa-miR-424-3p, hsa-miR-1287-5p, hsa-miR-144-3p, hsa-miR-4768-3p, hsa-miR-573,
hsa-miR-302e, hsa-miR-20a-5p, hsa-miR-6814-5p, hsa-miR-519d-3p, hsa-miR-4480, hsa-miR-2115-5p, hsa-miR-149-5p, hsa-miR-4775, hsa-miR-3065-5p, hsa-miR-6720-5p, hsa-miR-642b-3p, hsa-miR-6858-3p, hsa-miR-544a, hsa-miR-6842-3p, hsa-miR-196b-5p, hsa-miR-6818-5p, hsa-miR-6749-3p, hsa-miR-18b-5p, hsa-miR-363-5p, hsa-miR-484, hsa-miR-5589-3p, hsa-miR-5590-3p, hsa-miR-1288-3p, hsa-miR-9-5p, hsa-miR-3148,
hsa-miR-4446-5p, hsa-miR-1305, hsa-miR-561-3p, hsa-miR-26b-3p, hsa-miR-6766-5p, hsa-miR-5000-3p, hsa-miR-548as-5p, hsa-miR-122b-5p, hsa-miR-548d-5p, hsa-miR-4795-5p, hsa-miR-33a-3p, hsa-miR-548y, hsa-miR-10b-5p, hsa-miR-5196-3p, hsa-miR-3140-3p, hsa-miR-3190-5p, hsa-miR-4443, hsa-miR-6894-3p, hsa-miR-383-5p, hsa-miR-5586-5p, hsa-miR-4517, hsa-miR-185-5p, hsa-miR-195-5p, hsa-miR-193a-3p, hsa-miR-376a-3p,
hsa-miR-4703-5p, hsa-miR-181a-5p, hsa-miR-130a-3p, hsa-miR-6506-5p, hsa-miR-1227-3p, hsa-miR-208a-5p, hsa-miR-6882-3p, hsa-miR-5698, hsa-miR-7853-5p, hsa-miR-367-5p, hsa-miR-520d-3p, hsa-miR-548h-3p, hsa-miR-6842-5p, hsa-miR-135b-3p, hsa-miR-3136-3p, hsa-miR-548i, hsa-miR-6827-5p, hsa-miR-548v, hsa-miR-4252, hsa-miR-520h, hsa-miR-1245a, hsa-miR-30c-2-3p, hsa-miR-503-5p, hsa-miR-1250-3p, hsa-miR-4713-3p,
hsa-miR-526b-3p, hsa-miR-302c-3p, hsa-miR-302a-3p, hsa-miR-190b-5p, hsa-miR-4433a-3p, hsa-miR-4700-3p, hsa-miR-648, hsa-miR-19b-1-5p, hsa-miR-92a-3p, hsa-miR-181d-5p, hsa-miR-7108-5p, hsa-miR-3611, hsa-miR-335-3p, hsa-miR-1226-3p, hsa-miR-5089-5p, hsa-miR-8062, hsa-miR-3613-3p, hsa-miR-6744-3p, hsa-miR-31-5p, hsa-miR-5194, hsa-miR-600, hsa-miR-4423-5p, hsa-miR-6835-3p, hsa-miR-646, hsa-miR-607,
hsa-miR-4435, hsa-miR-6852-5p, hsa-miR-6512-3p, hsa-miR-210-3p, hsa-miR-642a-3p, hsa-miR-363-3p, hsa-miR-296-3p, hsa-miR-3609, hsa-miR-520c-3p, hsa-miR-512-3p, hsa-miR-548ah-5p, hsa-miR-374c-5p, hsa-miR-4439, hsa-miR-3692-3p, hsa-miR-5692b, hsa-miR-4682, hsa-miR-6857-3p, hsa-miR-205-5p, hsa-miR-6803-3p, hsa-miR-6715b-5p, hsa-miR-877-5p, hsa-miR-5088-5p, hsa-miR-548ad-5p, hsa-miR-4430, hsa-miR-567,
hsa-miR-718, hsa-miR-25-3p, hsa-miR-590-5p, hsa-miR-7-5p, hsa-miR-498-5p, hsa-miR-5002-5p, hsa-miR-4653-3p, hsa-miR-6075, hsa-miR-520b-3p, hsa-miR-497-5p, hsa-miR-301a-5p, hsa-miR-4468, hsa-miR-17-3p, hsa-miR-4284, hsa-miR-29c-3p, hsa-miR-452-3p, hsa-miR-4455, hsa-miR-6780b-5p, hsa-miR-5587-5p, hsa-miR-4262, hsa-miR-100-5p, hsa-miR-3201, hsa-miR-3124-3p, hsa-miR-106a-3p, hsa-miR-199a-5p,
hsa-miR-4651, hsa-miR-4763-5p, hsa-miR-6742-3p, hsa-miR-4655-3p, hsa-miR-6736-3p, hsa-miR-1267, hsa-miR-4638-5p, hsa-miR-200a-5p, hsa-miR-19a-5p, hsa-miR-192-5p, hsa-miR-301b-3p, hsa-miR-124-3p, hsa-miR-574-5p, hsa-miR-34b-5p, hsa-miR-1324, hsa-miR-493-3p, hsa-miR-6878-3p, hsa-miR-3120-3p, hsa-miR-6821-3p, hsa-miR-584-3p, hsa-miR-19b-3p, hsa-miR-548j-5p, hsa-miR-6826-5p, hsa-miR-496, hsa-miR-6735-3p,
hsa-miR-6512-5p, hsa-miR-505-5p, hsa-miR-7158-3p, hsa-miR-548aq-5p, hsa-miR-3620-3p, hsa-miR-2115-3p, hsa-miR-222-3p, hsa-miR-874-5p, hsa-miR-16-5p, hsa-miR-186-5p, hsa-miR-7852-3p, hsa-miR-1277-5p, hsa-miR-548ap-5p, hsa-miR-3667-3p, hsa-miR-147a, hsa-miR-1-3p, hsa-miR-4643, hsa-miR-6752-5p, hsa-miR-6819-5p, hsa-miR-301a-3p, hsa-miR-5011-5p, hsa-miR-29a-3p, hsa-miR-320a-3p, hsa-miR-3149, hsa-miR-106b-3p,
hsa-miR-766-5p, hsa-miR-6515-5p, hsa-miR-93-5p, hsa-miR-4282, hsa-let-7b-5p, hsa-miR-214-3p, hsa-miR-4513, hsa-miR-4796-3p, hsa-miR-4436a, hsa-miR-132-3p, hsa-miR-4721, hsa-miR-24-3p, hsa-miR-429, hsa-miR-4725-3p, hsa-miR-372-3p, hsa-miR-130a-5p, hsa-miR-4422, hsa-miR-155-5p, hsa-miR-5699-5p, hsa-miR-548c-5p, hsa-miR-619-5p, hsa-miR-4645-5p, hsa-miR-548a-5p, hsa-miR-192-3p, hsa-miR-424-5p,
hsa-miR-486-5p, hsa-miR-335-5p, hsa-miR-182-5p, hsa-miR-6124, hsa-miR-92b-3p, hsa-miR-6817-5p, hsa-miR-876-3p, hsa-miR-4272, hsa-miR-548ay-5p, hsa-miR-8485, hsa-miR-6073, hsa-miR-595, hsa-miR-155-3p, hsa-miR-7110-5p, hsa-miR-548au-5p, hsa-miR-29a-5p, hsa-miR-4676-5p, hsa-miR-2113, hsa-miR-3646, hsa-miR-153-3p, hsa-miR-15a-5p, hsa-miR-548h-5p, hsa-miR-3616-5p, hsa-miR-4772-3p, hsa-miR-1238-3p,
hsa-let-7c-3p, hsa-miR-3127-5p, hsa-miR-769-3p, hsa-miR-6838-5p, hsa-miR-615-3p, hsa-miR-24-1-5p, hsa-miR-183-5p, hsa-miR-329-5p, hsa-miR-1244, hsa-miR-511-3p, hsa-miR-139-5p, hsa-miR-591, hsa-miR-518c-3p, hsa-miR-4662a-5p, hsa-miR-338-5p, hsa-miR-3192-3p, hsa-miR-6757-3p, hsa-miR-34c-5p, hsa-miR-130b-5p, hsa-miR-455-5p, hsa-miR-340-5p, hsa-miR-21-3p, hsa-miR-520a-3p, hsa-miR-4514, hsa-miR-543,
hsa-miR-373-3p, hsa-miR-142-3p, hsa-miR-448, hsa-miR-6813-3p, hsa-miR-7856-5p, hsa-miR-190a-3p, hsa-miR-4469, hsa-miR-508-3p, hsa-miR-7155-3p, hsa-miR-199a-3p, hsa-miR-2052, hsa-miR-548ab, hsa-miR-942-5p, hsa-miR-3686, hsa-miR-4692, hsa-miR-559, hsa-miR-26a-2-3p, hsa-miR-3942-5p, hsa-miR-492, hsa-miR-4325, hsa-miR-3169, hsa-miR-374b-3p, hsa-miR-31-3p, hsa-miR-6732-5p, hsa-miR-3173-5p,
hsa-miR-5193, hsa-miR-548w, hsa-miR-520e-3p, hsa-miR-106a-5p, hsa-miR-22-3p, hsa-miR-590-3p, hsa-miR-6513-3p, hsa-miR-1261, hsa-miR-3170, hsa-miR-6501-5p, hsa-miR-495-3p, hsa-miR-660-3p, hsa-miR-6823-5p, hsa-miR-936, hsa-miR-4757-5p, hsa-miR-7162-5p, hsa-miR-193b-5p, hsa-miR-6715b-3p, hsa-miR-19b-2-5p, hsa-miR-630, hsa-miR-377-3p, hsa-miR-17-5p, hsa-miR-216a-5p, hsa-miR-7159-5p, hsa-miR-6792-3p,
hsa-miR-23b-5p, hsa-miR-6855-3p, hsa-miR-5004-3p, hsa-miR-6783-5p, hsa-miR-4668-5p, hsa-miR-1297, hsa-miR-128-3p, hsa-miR-548ae-5p, hsa-miR-744-3p, hsa-miR-4673, hsa-miR-548o-5p, hsa-miR-6799-3p, hsa-miR-4269, hsa-miR-8084, hsa-miR-217-5p, hsa-miR-6737-5p, hsa-miR-23a-5p, hsa-miR-3671, hsa-miR-505-3p, hsa-miR-3129-5p, hsa-miR-4457, hsa-miR-627-3p, hsa-miR-3664-3p, hsa-miR-4463, hsa-miR-2276-3p,
hsa-miR-142-5p, hsa-miR-3658, hsa-miR-5688, hsa-miR-193b-3p, hsa-miR-4328, hsa-miR-548az-3p, hsa-miR-26a-5p, hsa-miR-510-5p, hsa-miR-5006-5p, hsa-miR-221-3p, hsa-miR-1914-3p, hsa-miR-6890-3p, hsa-miR-3163, hsa-miR-889-5p, hsa-miR-873-5p, hsa-miR-324-5p, hsa-miR-1307-3p, hsa-miR-3177-5p, hsa-miR-5580-5p, hsa-miR-548d-3p, hsa-miR-4524a-3p, hsa-miR-494-5p, hsa-miR-23a-3p, hsa-miR-105-5p, hsa-miR-638,
hsa-miR-548e-3p, hsa-miR-5787, hsa-miR-200b-3p, hsa-miR-24-2-5p, hsa-miR-655-3p, hsa-miR-181b-5p, hsa-miR-26a-1-3p, hsa-miR-500a-3p, hsa-miR-5010-3p, hsa-miR-548b-5p, hsa-miR-337-5p, hsa-miR-548am-5p, hsa-miR-367-3p, hsa-miR-208b-5p, hsa-miR-18a-5p, hsa-miR-3150a-3p, hsa-miR-877-3p, hsa-miR-92a-1-5p, hsa-miR-3934-5p, hsa-miR-200c-5p, hsa-miR-4260, hsa-miR-3152-3p, hsa-miR-6824-3p, hsa-miR-3529-3p, hsa-miR-520d-5p,
hsa-miR-223-5p, hsa-miR-15b-5p, hsa-miR-186-3p, hsa-miR-1224-3p, hsa-miR-5582-3p, hsa-miR-6741-3p, hsa-miR-548bb-5p, hsa-miR-4502, hsa-miR-1249-5p, hsa-miR-23b-3p, hsa-miR-575, hsa-miR-4760-3p, hsa-miR-875-3p, hsa-miR-519a-3p, hsa-miR-302f, hsa-miR-548a-3p, hsa-miR-603, hsa-miR-4735-3p, hsa-miR-518c-5p, hsa-miR-6869-5p, hsa-miR-29b-3p, hsa-miR-2110, hsa-miR-6165, hsa-miR-520g-3p, hsa-miR-548ar-5p,
hsa-miR-6855-5p, hsa-miR-6888-5p, hsa-miR-4791, hsa-miR-644a, hsa-miR-1322, hsa-miR-4465, hsa-miR-6849-3p, hsa-miR-3612, hsa-miR-21-5p, hsa-miR-18a-3p, hsa-miR-6764-3p, hsa-miR-524-5p, hsa-miR-450b-3p, hsa-miR-744-5p, hsa-miR-6775-3p, hsa-miR-501-5p, hsa-miR-652-5p, hsa-miR-1228-3p, hsa-miR-4271, hsa-miR-939-3p, hsa-miR-302d-3p, hsa-miR-130b-3p, hsa-miR-4755-3p, hsa-miR-645, hsa-miR-4722-5p,
hsa-miR-3191-5p, hsa-miR-3918, hsa-miR-212-5p, hsa-miR-6074, hsa-miR-6857-5p, hsa-miR-6812-5p, hsa-miR-4505, hsa-miR-5683, hsa-miR-548n, hsa-miR-6745, hsa-miR-1911-3p, hsa-miR-548ac, hsa-miR-5589-5p, hsa-miR-93-3p, hsa-miR-8079, hsa-miR-6810-5p, hsa-miR-152-3p, hsa-miR-6867-5p, hsa-miR-4662a-3p, hsa-miR-376a-5p, hsa-miR-5692c, hsa-miR-34a-3p, hsa-miR-324-3p, hsa-miR-507, hsa-miR-6881-3p,
hsa-miR-1304-3p, hsa-miR-557, hsa-miR-516b-3p, hsa-miR-382-5p, hsa-miR-6738-5p, hsa-miR-200c-3p, hsa-miR-650, hsa-miR-450a-2-3p, hsa-miR-101-3p, hsa-miR-216b-3p, hsa-miR-548f-3p, hsa-miR-4524a-5p, hsa-miR-556-5p, hsa-miR-608, hsa-miR-98-5p, hsa-miR-6768-5p, hsa-miR-7106-3p, hsa-miR-3662, hsa-miR-6782-5p, hsa-miR-222-5p, hsa-miR-3136-5p, hsa-miR-5572, hsa-miR-593-5p, hsa-miR-299-5p, hsa-miR-4769-3p,
hsa-miR-20a-3p, hsa-miR-425-5p, hsa-miR-548ak, hsa-miR-6888-3p, hsa-miR-519c-3p, hsa-miR-194-5p, hsa-miR-6784-5p, hsa-miR-1291, hsa-miR-181c-5p, hsa-miR-3920, hsa-miR-494-3p, hsa-miR-20b-5p, hsa-miR-6750-3p, hsa-miR-1825, hsa-miR-4691-5p, hsa-miR-1180-3p, hsa-miR-4762-3p, hsa-miR-3121-5p, hsa-miR-371a-3p, hsa-miR-670-3p, hsa-miR-203a-3p, hsa-miR-346, hsa-miR-4524b-3p, hsa-miR-545-3p, hsa-miR-302b-3p,
hsa-miR-548z, hsa-miR-10a-5p, hsa-miR-3973
